# regulation of NMDA receptor activity

Organism: Mus musculus
Source: Gene Ontology annotations
Aspect: biological process
Evidence codes: IDA direct assay; IGI genetic interaction; IMP mutant phenotype; ISO sequence orthology; ISS sequence or structural similarity

Any process that modulates the frequency, rate or extent of N-methyl-D-aspartate selective glutamate receptor activity.

Genes annotated directly (7):
- Crhbp (corticotropin releasing hormone binding protein): involved in, IDA PMID:12895416
- Dapk1 (death associated protein kinase 1): involved in, IMP PMID:20141836
- Nlgn3 (neuroligin 3): involved in, IMP PMID:21808020
- Oprm1 (opioid receptor, mu 1): involved in, ISS; ISO
- Rasgrf1 (RAS protein-specific guanine nucleotide-releasing factor 1): acts upstream of or within, IGI with Rasgrf2 (occurs in brain) PMID:15029245
- Rasgrf2 (RAS protein-specific guanine nucleotide-releasing factor 2): acts upstream of or within, IGI with Rasgrf1 PMID:15029245
- Reln (reelin): involved in, IMP PMID:21814183

Genes annotated directly: involved in, ISO (9):
- Cfl1 (cofilin 1, non-muscle)
- Cnih2 (cornichon family AMPA receptor auxiliary protein 2)
- Crh (corticotropin releasing hormone)
- Dlg4 (discs large MAGUK scaffold protein 4)
- Grin2a (glutamate receptor, ionotropic, NMDA2A (epsilon 1))
- Nlgn1 (neuroligin 1)
- Pink1 (PTEN induced putative kinase 1)
- Ppargc1a (peroxisome proliferative activated receptor, gamma, coactivator 1 alpha)
- Rph3a (rabphilin 3A)

Further genes annotated to more specific terms (2):
Park7 Rgs9

Identifier: GO:2000310
Synonyms: regulation of N-methyl-D-aspartate selective glutamate receptor activity
Parent terms: is a regulation of transmembrane transporter activity; is a regulation of neurotransmitter receptor activity
Child terms with annotated genes: negative regulation of NMDA glutamate receptor activity (2)
